Organism: Homo sapiens
Source: Harmonizome dataset GWAS Catalog SNP-Phenotype Associations
Set type: phenotype
Association: gene-phenotype associations by manual GWAS curation
Measurement: genetic association by data aggregation from genome-wide association and other genetic association studies

Genes (17):
- GGT1 (gamma-glutamyltransferase 1)
- HNF1A (HNF1 homeobox A)
- EXOC3L4 (exocyst complex component 3 like 4)
- ZNF827 (zinc finger protein 827)
- RORA (RAR related orphan receptor A)
- MICAL3 (microtubule associated monooxygenase, calponin and LIM domain containing 3)
- GCKR (glucokinase regulator)
- MYO1B (myosin IB)
- SLC2A2 (solute carrier family 2 member 2)
- ITGA1 (integrin subunit alpha 1)
- DLG5 (discs large MAGUK scaffold protein 5)
- FUT2 (fucosyltransferase 2 (H blood group))
- SOX9-AS1 (SOX9 antisense RNA 1)
- CD276 (CD276 molecule)
- EFHD1 (EF-hand domain family member D1)
- MLIP (muscular LMNA interacting protein)
- MLXIPL (MLX interacting protein like)

Set: Liver enzyme levels (gamma-glutamyl transferase)
Link: https://www.ebi.ac.uk/gwas/search?query=Liver enzyme levels (gamma-glutamyl transferase)
